GO term: lamellipodium organization
Species: Rattus norvegicus
Database: Gene Ontology annotations
Description: A process that is carried out at the cellular level which results in the assembly, arrangement of constituent parts, or disassembly of a lamellipodium. A lamellipodium is a thin sheetlike process extended by the leading edge of a crawling fibroblast; contains a dense meshwork of actin filaments.
Identifier: GO:0097581
Parent terms: is a plasma membrane bounded cell projection organization
Child terms with annotated genes: lamellipodium assembly (38); lamellipodium morphogenesis (8)
Aspect: biological process
Evidence codes: IMP mutant phenotype; ISO sequence orthology

Genes annotated directly (3):
- Arpc5 (actin related protein 2/3 complex, subunit 5): involved in, IMP PMID:21281821
- Cttn (cortactin): involved in, IMP PMID:18768925
- Mtss2 (MTSS I-BAR domain containing 2): acts upstream of or within, ISO

Further genes annotated to more specific terms (44):
Sh2b1 S1pr1 Arhgef4 Cyfip1 Arhgef6 Srgap2 Ablim3 Nck1 Cdh13 Snx1 Vav3 Fgd4 Nup85 Ablim2 Wasf3 P2ry12 Myo9b Golph3 Abi1 Vav2 Vcl Ajuba Nck2 Capzb Wasf1
Whamm Ablim1 Wasf2 Itgb1 Kit Ccdc88a Ptpro Parvb Spef1 Pmp22 Arhgef7 Rhod Plekho1 Spata13 Nckap1 Snx2 Rac1 Pxn Carmil1
